Organism: Homo sapiens
Source: DisGeNET, all sources
Class: Disease or Syndrome

Score 0.3 or more (6):
AK2, CD3D, CD3E, JAK3, TFRC, ZAP70

Score 0.1 to 0.3 (1):
- CIITA (class II major histocompatibility complex transactivator)

Score below 0.1, mostly text-mined (17):
- HLA-C (major histocompatibility complex, class I, C)
- B2M (beta-2-microglobulin)
- F10 (coagulation factor X)
- RFXAP (regulatory factor X associated protein)
- RFXANK (regulatory factor X associated ankyrin containing protein)
- ANXA2 (annexin A2)
- HLA-A (major histocompatibility complex, class I, A)
- IL2 (interleukin 2)
- MNAT1 (MNAT1 component of CDK activating kinase)
- MAPK1 (mitogen-activated protein kinase 1)
- RFX1 (regulatory factor X1)
- RFX5 (regulatory factor X5)
- TAP1 (transporter 1, ATP binding cassette subfamily B member)
- NT5C3A (5'-nucleotidase, cytosolic IIIA)
- ANKRA2 (ankyrin repeat family A member 2)
- H3C9P (H3 clustered histone 9, pseudogene)
- H3P29 (H3 histone pseudogene 29)

Disease: Bare Lymphocyte Syndrome
UMLS: C0242583
